Organism: Homo sapiens
Source: miEAA, miRTarBase mature

microRNAs (29):
hsa-miR-3944-5p hsa-miR-548ae-3p hsa-miR-4282 hsa-miR-548a-3p hsa-miR-548d-3p hsa-miR-103a-3p hsa-miR-548e-3p hsa-miR-548bb-3p hsa-miR-548f-3p hsa-miR-548az-3p hsa-miR-3617-5p hsa-miR-548ah-3p hsa-miR-4703-5p hsa-miR-641 hsa-miR-548x-3p hsa-miR-548ar-3p hsa-miR-455-5p hsa-miR-548aq-3p hsa-miR-95-5p hsa-miR-548z hsa-miR-548h-3p hsa-miR-548am-3p hsa-miR-548ac hsa-miR-548aj-3p hsa-miR-3942-5p
hsa-miR-143-5p hsa-miR-107 hsa-miR-361-5p hsa-miR-548j-3p

microRNA set: DEPDC1B
